Organism: Macaca mulatta
Source: Gene Ontology annotations
Aspect: biological process
Evidence codes: IBA biological aspect of ancestor; IEA electronic annotation

Genes annotated directly (1):
- AMH (anti-Mullerian hormone): involved in, IBA; IEA

GO term: Mullerian duct regression
The process in which the Mullerian ducts, primordia of the oviducts, uterus and upper vagina, undergo regression in male embryos.
Identifier: GO:0001880
Parent terms: is a developmental process involved in reproduction; is a anatomical structure regression; part of male sex differentiation
